Organism: Homo sapiens
Source: miEAA, GO Annotations indirect mature

microRNAs (80):
hsa-let-7a-5p, hsa-miR-1-3p, hsa-miR-106b-5p, hsa-miR-1228-3p, hsa-miR-1272, hsa-miR-128-3p, hsa-miR-140-3p, hsa-miR-146a-5p, hsa-miR-155-5p, hsa-miR-15b-5p, hsa-miR-1827, hsa-miR-197-3p, hsa-miR-19a-5p, hsa-miR-19b-1-5p, hsa-miR-19b-2-5p, hsa-miR-21-5p, hsa-miR-2113, hsa-miR-2392, hsa-miR-24-3p, hsa-miR-26b-5p, hsa-miR-296-5p, hsa-miR-29a-3p, hsa-miR-29b-3p, hsa-miR-29c-3p, hsa-miR-329-5p,
hsa-miR-34a-5p, hsa-miR-362-5p, hsa-miR-3682-5p, hsa-miR-376a-3p, hsa-miR-376b-3p, hsa-miR-377-5p, hsa-miR-3929, hsa-miR-4284, hsa-miR-4478, hsa-miR-4649-3p, hsa-miR-4656, hsa-miR-4697-3p, hsa-miR-4704-3p, hsa-miR-4710, hsa-miR-4722-5p, hsa-miR-4735-5p, hsa-miR-4768-3p, hsa-miR-4775, hsa-miR-4793-5p, hsa-miR-4794, hsa-miR-485-5p, hsa-miR-495-3p, hsa-miR-5000-5p, hsa-miR-500b-5p, hsa-miR-5010-3p,
hsa-miR-5196-3p, hsa-miR-5682, hsa-miR-5688, hsa-miR-580-5p, hsa-miR-590-3p, hsa-miR-592, hsa-miR-597-5p, hsa-miR-6086, hsa-miR-624-3p, hsa-miR-6511a-3p, hsa-miR-6511b-3p, hsa-miR-655-5p, hsa-miR-664a-5p, hsa-miR-665, hsa-miR-6735-3p, hsa-miR-6746-5p, hsa-miR-6765-3p, hsa-miR-6771-5p, hsa-miR-6808-5p, hsa-miR-6871-3p, hsa-miR-6884-5p, hsa-miR-6893-5p, hsa-miR-7-5p, hsa-miR-7160-5p, hsa-miR-744-3p,
hsa-miR-767-5p, hsa-miR-7855-5p, hsa-miR-8057, hsa-miR-8077, hsa-miR-940

microRNA set: death effector domain binding (GO:0035877)
